Organism: Schizosaccharomyces pombe
Source: PomBase single-locus phenotype annotations

Genes whose perturbation gives this phenotype (1):
- pol4 (DNA polymerase X family): pol4-D355A,D357A (amino_acid_mutation, Not assayed or wild type, gel electrophoresis) PMID:16120966

Phenotype: abolished DNA-directed DNA polymerase activity
A molecular function phenotype in which a DNA-directed DNA polymerase activity is absent.
Identifier: FYPO:0006803
Synonyms: DNA-directed DNA polymerase activity abolished
Parent terms: is a abolished catalytic activity; is a abnormal DNA-directed DNA polymerase activity
